Phenotype: decreased hematopoietic stem cell number
Species: Mus musculus
Database: Mouse Genome Informatics, Mammalian Phenotype annotations of single-gene genotypes
Description: reduced cell count of the multipotent, self-renewing stem cells found in the bone marrow, yolk sac and the fetal liver; HSCs give rise to all the types of both the myeloid and lymphoid cell lineages
Identifier: MP:0004810
Synonyms: decreased haematopoietic progenitor cell number; decreased haematopoietic stem cell number; decreased haemopoietic progenitor cell number; decreased hematopoietic progenitor cell number; decreased hemopoietic progenitor cell number; decreased HSCs
Parent terms: is a abnormal hematopoietic stem cell morphology; is a decreased hematopoietic cell number

Genes whose perturbation gives this phenotype (56):
- Zfx (zinc finger protein X-linked): Zfx<tm1.2Reiz>/Y PMID:17448993; Zfx<tm1.2Reiz>/Zfx<tm1.2Reiz> PMID:17448993
- Nudt15 (nudix hydrolase 15): Nudt15<em1Maska>/Nudt15<em1Maska> PMID:31645647
- Mycn (Mycn proto-oncogene, bHLH transcription factor): Mycn<tm1Fwa>/Mycn<tm1Fwa> PMID:9520320
- Flt3l (FMS-like tyrosine kinase 3 ligand): Flt3l<tm1Imx>/Flt3l<tm1Imx> PMID:10828034
- Msi2 (musashi RNA-binding protein 2): Msi2<Gt(Ayu21-T2)Imeg>/Msi2<Gt(Ayu21-T2)Imeg> PMID:20639863; Msi2<Gt(E035H03)Wrst>/Msi2<Gt(E035H03)Wrst> PMID:21613258
- Pdia6 (protein disulfide isomerase associated 6): Pdia6<em1Btlr>/Pdia6<m1Btlr> PMID:31985756
- Trp53 (transformation related protein 53): Trp53<tm1Brd>/Trp53<tm8Xu> PMID:20818388
- Rpl27a (ribosomal protein L27A): Rpl27a<Sfa>/Rpl27a<+> PMID:21674502
- Cxcl12 (C-X-C motif chemokine ligand 12): Cxcl12<tm3.1(HBEGF/EGFP)Tng>/Cxcl12<+> PMID:20850355
- Id1 (inhibitor of DNA binding 1, HLH protein): Id1<tm1Xhsu>/Id1<tm1Xhsu> PMID:17622570; Id1<tm1Zhu>/Id1<tm1Zhu> PMID:17227850
- Lif (leukemia inhibitory factor): Lif<tm1Phb>/Lif<tm1Phb> PMID:8497320; Lif<tm1Phb>/Lif<+> PMID:8497320
- Tle4 (transducin-like enhancer of split 4): Tle4<tm1.2Dasw>/Tle4<tm1.2Dasw> PMID:25153823
- Etv2 (ets variant 2): Etv2<tm1Dlim>/Etv2<+> PMID:21425416
- Arhgap21 (Rho GTPase activating protein 21): Arhgap21<Gt(RRR629)Byg>/Arhgap21<+> PMID:29212046
- Asxl1 (ASXL transcriptional regulator 1): Asxl1<tm1.1Mjxu>/Asxl1<tm1.1Mjxu> PMID:24255920; Asxl1<tm1.1Mjxu>/Asxl1<+> PMID:24255920
- Rassf2 (Ras association (RalGDS/AF-6) domain family member 2): Rassf2<tm1Dlim>/Rassf2<tm1Dlim> PMID:22227519
- Angptl7 (angiopoietin-like 7): Angptl7<em1Pli>/Angptl7<em1Pli> PMID:25652910
- Spi1 (Spi-1 proto-oncogene): Spi1<tm2.1Dgt>/Spi1<tm2.1Dgt> PMID:15914556
- Cbfb (core binding factor beta): Cbfb<tm3Ppl>/Cbfb<+> PMID:20478528
- Cdk5rap3 (CDK5 regulatory subunit associated protein 3): Cdk5rap3<tm1b(EUCOMM)Hmgu>/Cdk5rap3<tm1b(EUCOMM)Hmgu> PMID:30635284
- Foxo3 (forkhead box O3): Foxo3<tm1Nmt>/Foxo3<tm1Nmt> PMID:18371339
- Rps12 (ribosomal protein S12): Rps12<em1.1Nbakr>/Rps12<+> PMID:37272618
- Matn4 (matrilin 4): Matn4<tm1.1Asz>/Matn4<tm1.1Asz> PMID:27573814
- Csf3r (colony stimulating factor 3 receptor): Csf3r<tm1Link>/Csf3r<tm1Link> PMID:8934575
- Tspan3 (tetraspanin 3): Tspan3<Gt(NPX312)Byg>/Tspan3<Gt(NPX312)Byg> PMID:26212080
- Crebbp (CREB binding protein): Crebbp<tm1Dli>/Crebbp<+> PMID:22198154
- Kmt2e (lysine (K)-specific methyltransferase 2E): Kmt2e<tm1.1Hjf>/Kmt2e<tm1.1Hjf> PMID:18952892; Kmt2e<tm1Nik>/Kmt2e<tm1Nik> PMID:18818388
- Cdk6 (cyclin dependent kinase 6): Cdk6<tm1Phin>/Cdk6<tm1Phin> PMID:21508411; Cdk6<tm2.1Phin>/Cdk6<tm2.1Phin> PMID:21508411
- Lig4 (ligase IV, DNA, ATP-dependent): Lig4<tiny>/Lig4<tiny> PMID:17554302
- Ercc1 (excision repair cross-complementing rodent repair deficiency, complementation group 1): Ercc1<tm1Jhjh>/Ercc1<tm1Jhjh> PMID:22701168; Ercc1<tm2Jhjh>/Ercc1<tm2Jhjh> PMID:22701168; Ercc1<tm1Jhjh>/Ercc1<tm2Jhjh> PMID:22701168
- Hax1 (HCLS1 associated X-1): Hax1<tm1.1Gach>/Hax1<tm1.1Gach> PMID:20865787
- Mecom (MDS1 and EVI1 complex locus): Mecom<tm1.1Miku>/Mecom<tm1.1Miku> PMID:18682242; Mecom<tm1.1Miku>/Mecom<+> PMID:18682242; Mecom<tm1Aspe>/Mecom<tm1Aspe> PMID:21666053; 2 more
- Rapgef2 (Rap guanine nucleotide exchange factor (GEF) 2): Rapgef2<tm1.2Hous>/Rapgef2<tm1.2Hous> PMID:20595512
- Mbtd1 (mbt domain containing 1): Mbtd1<tm1Homy>/Mbtd1<tm1Homy> PMID:21252303
- Prkdc (protein kinase, DNA activated, catalytic polypeptide): Prkdc<tm1.1Bpcc>/Prkdc<tm1.1Bpcc> PMID:21482716
- Kat6a (K(lysine) acetyltransferase 6A): Kat6a<tm1Avo>/Kat6a<tm1Avo> PMID:16651658; Kat6a<tm1Iki>/Kat6a<tm1Iki> PMID:16702405; Kat6a<tm1.1Glac>/Kat6a<+> PMID:19264921; 1 more
- Arid3a (AT-rich interaction domain 3A): Arid3a<tm1Pwt>/Arid3a<tm1Pwt> PMID:21199920
- Sox17 (SRY (sex determining region Y)-box 17): Sox17<tm1Sjm>/Sox17<tm1Sjm> PMID:17655922
- Rps27l (ribosomal protein S27-like): Rps27l<Gt(IST11658B7)Tigm>/Rps27l<Gt(IST11658B7)Tigm> PMID:25144937
- Pclaf (PCNA clamp associated factor): Pclaf<tm1.1Lkd>/Pclaf<tm1.1Lkd> PMID:21844206
- Pole4 (polymerase (DNA-directed), epsilon 4 (p12 subunit)): Pole4<tm1(KOMP)Vlcg>/Pole4<tm1(KOMP)Vlcg> PMID:29754823
- Gpc3 (glypican 3): Gpc3<tm1Fil>/? PMID:23327927
- Fanci (Fanconi anemia, complementation group I): Fanci<tm1.1Itl>/Fanci<tm1.1Itl> PMID:31219578
- Runx1 (runt related transcription factor 1): Runx1<tm1.1Gss>/Runx1<tm1.1Gss> PMID:20035012
- Ctc1 (CTS telomere maintenance complex component 1): Ctc1<tm1.1Schg>/Ctc1<tm1.1Schg> PMID:22531781
- Bcr (BCR activator of RhoGEF and GTPase): Bcr<tm1(BCR/ABL)Tsr>/Bcr<+> PMID:24095735
- Myb (Myb proto-oncogene, transcription factor): Myb<tm1Ssp>/Myb<tm1Ssp> PMID:1709592
- Erg (ETS transcription factor): Erg<mld2>/Erg<+> PMID:18500345
- Jak3 (Janus kinase 3): Jak3<M1Pgrs>/Jak3<M1Pgrs> PMID:22363534
- Bcl11a (BCL11 transcription factor A): Bcl11a<tm1Ngc>/Bcl11a<+> PMID:23230003
- Kmt2a (lysine (K)-specific methyltransferase 2A): Kmt2a<tm1.1Brad>/Kmt2a<tm1.1Brad> PMID:18371367; Kmt2a<tm1.1Mlc>/Kmt2a<tm1.1Mlc> PMID:21670200; Kmt2a<tm2.1Mlc>/Kmt2a<tm2.1Mlc> PMID:24040009
- Mpl (Mpl proto-oncogene, thrombopoietin receptor): Mpl<tm1Wsa>/Mpl<tm1Wsa> PMID:8630375
- Il6st (interleukin 6 signal transducer): Il6st<tm1Kish>/Il6st<tm1Kish> PMID:8552649
- Son (Son DNA binding protein): Son<em1.1Bcgen>/Son<+> PMID:38290089
- Fancd2 (Fanconi anemia, complementation group D2): Fancd2<tm1Hou>/Fancd2<tm1Hou> PMID:22922648; Fancd2<em1Tzh>/Fancd2<em1Tzh> PMID:31078270; Fancd2<Gt(OST57859)Lex>/Fancd2<Gt(OST57859)Lex> PMID:31219578
- Tacc3 (transforming, acidic coiled-coil containing protein 3): Tacc3<tm1Jni>/Tacc3<tm1Jni> PMID:11847113
